Organism: Homo sapiens
Source: miEAA, GO Annotations indirect mature

microRNAs (54):
- hsa-miR-15a-5p
- hsa-miR-519d-3p
- hsa-miR-8085
- hsa-miR-6771-5p
- hsa-miR-100-3p
- hsa-miR-942-5p
- hsa-miR-3928-5p
- hsa-miR-4756-5p
- hsa-miR-192-5p
- hsa-miR-6130
- hsa-miR-6754-5p
- hsa-miR-195-5p
- hsa-miR-149-3p
- hsa-miR-20a-5p
- hsa-miR-6797-5p
- hsa-miR-3646
- hsa-miR-20b-5p
- hsa-miR-6129
- hsa-miR-3616-3p
- hsa-miR-127-5p
- hsa-miR-185-5p
- hsa-miR-1249-5p
- hsa-miR-6510-5p
- hsa-miR-215-5p
- hsa-miR-3662
- hsa-miR-17-5p
- hsa-miR-4779
- hsa-miR-4510
- hsa-miR-4270
- hsa-miR-4728-5p
- hsa-miR-93-5p
- hsa-miR-1321
- hsa-miR-26b-5p
- hsa-miR-6758-5p
- hsa-miR-4644
- hsa-miR-4306
- hsa-miR-4684-5p
- hsa-miR-4732-5p
- hsa-miR-6760-5p
- hsa-miR-6731-5p
- hsa-miR-6806-3p
- hsa-miR-6785-5p
- hsa-miR-6883-5p
- hsa-miR-6133
- hsa-miR-4441
- hsa-miR-6127
- hsa-miR-4690-5p
- hsa-miR-16-5p
- hsa-miR-6856-5p
- hsa-miR-2278
- hsa-miR-4739
- hsa-miR-106b-5p
- hsa-miR-4761-3p
- hsa-miR-15b-5p

microRNA set: UTP catabolic process (GO:0046052)
